long QT syndrome
Drosophila melanogaster, Alliance of Genome Resources disease annotations

An autosomal genetic disease that is characterized by delayed repolarization of the heart following a heartbeat increases the risk of episodes of torsade de pointes (TDP, a form of irregular heartbeat that originates from the ventricles).

Identifier: DOID:2843
Synonyms: long Q-T syndrome; LQT; PROLONGED QT INTERVAL
Parent terms: is a intrinsic cardiomyopathy; is a congenital heart disease; is a syndrome; is a Cardiac Arrhythmias
Child terms with annotated genes: Andersen-Tawil syndrome (2); Timothy syndrome (1); long QT syndrome 16 (1); long QT syndrome 2 (2); long QT syndrome 3 (1); long QT syndrome 8 (1); long QT syndrome 12 (1); long QT syndrome 13 (1); long QT syndrome 14 (1); long QT syndrome 15 (1)
Evidence codes: IEA electronic annotation

Associated genes (7):
- Ank (Ankyrin): implicated via orthology, IEA based on ANK2 (Hsa)
- Ank2 (Ankyrin 2): implicated via orthology, IEA based on ANK2 (Hsa)
- KCNQ (KCNQ potassium channel): implicated, CEA (KCNQ<186>) PMID:17360457; CEA (KCNQ<370>) PMID:17360457 | implicated via orthology, IEA based on kqt-1 (Cel)
- para (paralytic): implicated via orthology, IEA based on SCN5A (Hsa)
- RhoGAP102A (Rho GTPase activating protein at 102A): implicated via orthology, IEA based on rga-6 (Cel)
- sei (seizure): implicated via orthology, IEA based on KCNH2 (Hsa), kcnh6a (Dre), unc-103 (Cel)
- Syn1 (Syntrophin-like 1): implicated via orthology, IEA based on SNTA1 (Hsa)

Further genes annotated to more specific terms (5):
- Alg10 (ALG10 alpha-1,2-glucosyltransferase)
- Ca-alpha1D (Ca[2+]-channel protein alpha[[1]] subunit D)
- Cam (Calmodulin)
- Irk1 (Inwardly rectifying potassium channel 1)
- Irk2 (Inwardly rectifying potassium channel 2)
